Organism: Canis lupus familiaris
Source: Gene Ontology annotations
Aspect: biological process
Evidence codes: IEA electronic annotation

Genes annotated directly: involved in, IEA (4):
MIEF1 MSTO1 PRKN YME1L1

GO term: positive regulation of mitochondrial fusion
Any process that increases the frequency, rate or extent of merging of two or more mitochondria within a cell to form a single compartment.
Identifier: GO:0010636
Parent terms: is a regulation of mitochondrial fusion; is a positive regulation of organelle organization; is a positive regulation of developmental process
Regulates: positively regulates mitochondrial fusion
